Organism: Mus musculus
Source: miEAA, miRWalk GO mature

microRNAs (22):
mmu-let-7b-5p, mmu-miR-101a-3p, mmu-miR-133a-3p, mmu-miR-145a-5p, mmu-miR-149-5p, mmu-miR-15a-5p, mmu-miR-17-5p, mmu-miR-181a-5p, mmu-miR-19b-3p, mmu-miR-1a-3p, mmu-miR-223-3p, mmu-miR-297a-5p, mmu-mir-29a, mmu-miR-301b-3p, mmu-miR-30e-5p, mmu-miR-324-3p, mmu-miR-340-5p, mmu-miR-362-5p, mmu-miR-425-5p, mmu-miR-709, mmu-miR-758-3p, mmu-miR-7b-5p

microRNA set: GO0048009 insulin like growth factor receptor signaling pathway
